# BCR Signaling Pathway

Organism: Homo sapiens
Source: SMPDB, Enrichment Map gene sets

Genes (28):
BLNK, CALM3, CD79A, CD79B, ELK1, FOS, GRB2, HRAS, JUN, LCK, LYN, MAP2K1, MAP3K1, MAPK3, MAPK8, NFAT5, ORAI1, PLCG1, PPP3CA, PPP3CB, PRKCA, PRKCB, RAC1, RAF1, RASGRF1,
SHC1, SYK, VAV1

Identifier: SMP0120964
